# Memory Regulatory T CL0000815

Organism: Homo sapiens
Source: Enrichr library Azimuth Cell Types 2021
Set type: marker genes of a cell type
Resource: https://azimuth.hubmapconsortium.org/

Genes (10):
- B2M (beta-2-microglobulin)
- RTKN2 (rhotekin 2)
- TRAC (T cell receptor alpha constant)
- TIGIT (T cell immunoreceptor with Ig and ITIM domains)
- FOXP3 (forkhead box P3)
- CTLA4 (cytotoxic T-lymphocyte associated protein 4)
- FCRL3 (Fc receptor like 3)
- AC133644.2
- IKZF2 (IKAROS family zinc finger 2)
- S100A4 (S100 calcium binding protein A4)
